nisoldipine pharmacodynamics pathway
Homo sapiens, Rat Genome Database Pathway Ontology annotations

The pathway of nisoldipine-target interaction and of the biochemical or physiological responses to drug. Genetic variations can cause differences in the response of the organism to the drug.

Identifier: PW:0001902
Parent terms: is a nisoldipine drug pathway
Evidence codes: EXP inferred from experiment

Genes annotated directly: EXP from SMPDB (60):
ABCC8, ABCC9, ADRB1, AGTR1, ALG10B, ATP1A1, ATP1A2, ATP1A3, ATP1A4, ATP1B1, ATP1B2, ATP1B3, ATP1B4, ATP2A2, CACNA1C, CACNA1G, CACNA1H, CACNA2D2, CACNB1, CALM1, CHRM2, DLG1, FXYD2, HCN4, ITPR1,
KCNA5, KCND3, KCNE1, KCNE2, KCNH2, KCNIP2, KCNJ11, KCNJ2, KCNJ3, KCNJ4, KCNJ5, KCNJ8, KCNK1, KCNQ1, MYLK, PLCB1, PLN, PRKACA, PRKAR1A, RYR2, SCN5A, SLC8A1, SNTA1, SNTB1, SNTB2,
TNNC1, TNNC2, TNNI1, TNNI2, TNNI3, TNNT1, TNNT2, TNNT3, TPM1, TPM2
